Organism: Mus musculus
Source: Gene Ontology annotations
Aspect: biological process
Evidence codes: IMP mutant phenotype

Genes annotated directly (1):
- Fosl2 (fos-like antigen 2): acts upstream of or within, IMP PMID:28566276

Further genes annotated to more specific terms (24):
- Atic (5-aminoimidazole-4-carboxamide ribonucleotide formyltransferase/IMP cyclohydrolase)
- Il7r (interleukin 7 receptor)
- Ybx1 (Y box protein 1)
- Lsp1 (lymphocyte specific 1)
- Hspd1 (heat shock protein 1 (chaperonin))
- Crkl (Crk like proto-oncogene, adaptor protein)
- Hmgb1 (high mobility group box 1)
- P4hb (prolyl 4-hydroxylase, beta polypeptide)
- Atp5f1b (ATP synthase F1 subunit beta)
- Rad23b (RAD23 homolog B, nucleotide excision repair protein)
- Stat5a (signal transducer and activator of transcription 5A)
- Tslp (thymic stromal lymphopoietin)
- Eno1 (enolase 1, alpha non-neuron)
- Gipc1 (GIPC PDZ domain containing family, member 1)
- Il7 (interleukin 7)
- Pdia3 (protein disulfide isomerase associated 3)
- Il2rg (interleukin 2 receptor, gamma chain)
- Hnrnph1 (heterogeneous nuclear ribonucleoprotein H1)
- Jak3 (Janus kinase 3)
- Btk (Bruton agammaglobulinemia tyrosine kinase)
- Stat1 (signal transducer and activator of transcription 1)
- Stip1 (stress-induced phosphoprotein 1)
- Hdgf (heparin binding growth factor)
- Jak1 (Janus kinase 1)

GO term: response to interleukin-7
Any process that results in a change in state or activity of a cell or an organism (in terms of movement, secretion, enzyme production, gene expression, etc.) as a result of an interleukin-7 stimulus.
Identifier: GO:0098760
Synonyms: response to IL-7
Parent terms: is a response to cytokine
Child terms with annotated genes: cellular response to interleukin-7 (24)
